GO0008063 toll signaling pathway
Homo sapiens, miEAA, miRWalk GO mature

microRNAs (140):
- hsa-miR-199a-3p
- hsa-miR-98-5p
- hsa-miR-30a-5p
- hsa-miR-324-3p
- hsa-miR-199a-5p
- hsa-miR-203a-3p
- hsa-miR-155-5p
- hsa-miR-26a-5p
- hsa-miR-141-3p
- hsa-miR-223-3p
- hsa-miR-1229-3p
- hsa-miR-373-3p
- hsa-miR-425-5p
- hsa-miR-1296-5p
- hsa-miR-877-5p
- hsa-miR-769-3p
- hsa-miR-15a-5p
- hsa-miR-193b-3p
- hsa-miR-145-5p
- hsa-miR-30a-3p
- hsa-miR-23b-3p
- hsa-miR-27b-3p
- hsa-miR-96-5p
- hsa-miR-106b-5p
- hsa-miR-342-3p
- hsa-miR-484
- hsa-miR-92a-3p
- hsa-miR-92a-1-5p
- hsa-miR-328-3p
- hsa-miR-324-5p
- hsa-miR-192-5p
- hsa-miR-9-5p
- hsa-miR-503-5p
- hsa-miR-320a-3p
- hsa-miR-27a-3p
- hsa-miR-122-5p
- hsa-miR-24-3p
- hsa-miR-375-3p
- hsa-miR-22-3p
- hsa-miR-374b-5p
- hsa-miR-30b-5p
- hsa-miR-186-5p
- hsa-let-7c-5p
- hsa-miR-10a-5p
- hsa-miR-21-5p
- hsa-miR-18a-5p
- hsa-let-7b-5p
- hsa-miR-19b-3p
- hsa-miR-101-3p
- hsa-let-7i-5p
- hsa-miR-20a-5p
- hsa-miR-30e-3p
- hsa-miR-139-5p
- hsa-miR-590-3p
- hsa-miR-16-5p
- hsa-miR-29a-3p
- hsa-miR-483-5p
- hsa-miR-296-3p
- hsa-miR-146b-5p
- hsa-miR-221-3p
- hsa-let-7i
- hsa-miR-1-3p
- hsa-miR-23a-5p
- hsa-miR-760
- hsa-miR-25-3p
- hsa-miR-200a-3p
- hsa-miR-497-5p
- hsa-miR-124-3p
- hsa-miR-181b-5p
- hsa-miR-182-5p
- hsa-miR-28-5p
- hsa-miR-222-3p
- hsa-miR-7-5p
- hsa-miR-99a-5p
- hsa-miR-148b-5p
- hsa-miR-378a-3p
- hsa-miR-214-3p
- hsa-miR-1226-3p
- hsa-let-7f-5p
- hsa-miR-663a
- hsa-miR-148a-3p
- hsa-miR-146a-5p
- hsa-miR-30d-5p
- hsa-miR-29c-3p
- hsa-miR-149-5p
- hsa-miR-1226-5p
- hsa-miR-19a-3p
- hsa-miR-346
- hsa-miR-31-5p
- hsa-miR-93-5p
- hsa-miR-200c-3p
- hsa-miR-15b-5p
- hsa-miR-615-3p
- hsa-miR-30c-5p
- hsa-miR-424-5p
- hsa-miR-218-5p
- hsa-miR-320b
- hsa-miR-105-5p
- hsa-miR-17-5p
- hsa-miR-215-5p
- hsa-miR-195-5p
- hsa-miR-766-3p
- hsa-miR-128-3p
- hsa-miR-34b-5p
- hsa-miR-1287-5p
- hsa-miR-18a-3p
- hsa-miR-423-5p
- hsa-miR-151a-3p
- hsa-miR-769-5p
- hsa-miR-200b-3p
- hsa-miR-106a-5p
- hsa-miR-93-3p
- hsa-miR-100-5p
- hsa-let-7g-5p
- hsa-miR-296-5p
- hsa-miR-30e-5p
- hsa-miR-335-5p
- hsa-miR-423-3p
- hsa-miR-140-3p
- hsa-miR-196a-5p
- hsa-miR-151a-5p
- hsa-miR-330-5p
- hsa-miR-143-3p
- hsa-miR-26b-5p
- hsa-miR-29b-3p
- hsa-miR-210-3p
- hsa-miR-103a-3p
- hsa-miR-92b-3p
- hsa-miR-34a-5p
- hsa-miR-185-5p
- hsa-miR-125a-5p
- hsa-let-7a-5p
- hsa-miR-33a-5p
- hsa-miR-132-3p
- hsa-miR-744-5p
- hsa-miR-361-5p
- hsa-miR-181a-5p
- hsa-miR-125b-5p
- hsa-miR-421
- hsa-miR-340-5p
